TG(16:0/20:2n6/22:5(4Z,7Z,10Z,13Z,16Z))
Homo sapiens, Harmonizome dataset HMDB Metabolites of Enzymes

Link: http://www.hmdb.ca/metabolites/HMDB44325
Set type: metabolite
Association: protein-metabolite associations by manual literature curation
Measurement: association by literature curation

Genes (34):
APOC3, CPT1A, PNPLA3, CETP, P4HB, APOA1, APOE, PNPLA4, DGAT1, APOA5, PNLIP, CPT2, DGAT2, CD36, MOGAT3, LIPC, LIPE, APOB, APOA4, CPT1B, CEL, CES1, LIPF, SLC27A1, LPL,
PNLIPRP2, MTTP, PNLIPRP1, LIPG, MOGAT2, PLB1, MOGAT1, LIPA, MGLL
